Disease: MYOPATHY DUE TO MYOADENYLATE DEAMINASE DEFICIENCY
Species: Homo sapiens
Database: Rat Genome Database disease ontology annotations
Description: An autosomal recessive condition that can manifest as exercise-induced muscle pain, occasionally associated with rhabdomyolysis and/or increased serum creatine kinase, or even infantile hypotonia.
Identifier: DOID:9008558
Synonyms: MMDD; MUSCLE AMP DEAMINASE DEFICIENCY; MYOADENYLATE DEAMINASE DEFICIENCY, MYOPATHY DUE TO; MYOPATHY DUE TO AMPD1 DEFICIENCY
Parent terms: is a myopathy; is a Adenosine Monophosphate Deaminase Deficiency
Evidence codes: IAGP association of genotype and phenotype

Genes annotated directly (1):
- AMPD1 (adenosine monophosphate deaminase 1): IAGP from OMIM; IAGP from ClinVar PMID:10996775; IAGP from ClinVar PMID:15173240; 5 more
